Cell type: Glom_vascular, Kidney
Species: Homo sapiens
Database: singleCellBase
Papers: Single-cell transcriptomes from Human kidneys reveal the cellular identity of renal tumors
Tissue: Kidney

Markers, PMID 30093597 (3):
- AQP1 (aquaporin 1 (Colton blood group))
- CLDN5 (claudin 5)
- SEMA3G (semaphorin 3G)
